Organism: Gallus gallus
Source: Gene Ontology annotations
Aspect: biological process
Evidence codes: IEA electronic annotation

Genes annotated directly (1):
- PPP1R21 (protein phosphatase 1 regulatory subunit 21): involved in, IEA

GO term: regulation of intracellular mRNA localization
Any process that modulates the frequency, rate or extent of intracellular mRNA localization.
Identifier: GO:1904580
Synonyms: regulation of establishment and maintenance of intracellular RNA localization; regulation of intracellular mRNA localisation; regulation of mRNA localization, intracellular
Parent terms: is a regulation of localization
Regulates: regulates intracellular mRNA localization
